Organism: Homo sapiens
Source: miEAA, NPInter mature

microRNAs (16):
- hsa-miR-4322
- hsa-miR-3163
- hsa-miR-762
- hsa-miR-4265
- hsa-miR-296-3p
- hsa-miR-2054
- hsa-miR-1306-3p
- hsa-miR-4257
- hsa-miR-2053
- hsa-miR-29b-2-5p
- hsa-miR-29a-5p
- hsa-miR-4296
- hsa-miR-875-3p
- hsa-miR-3184-3p
- hsa-miR-93-3p
- hsa-miR-299-3p

microRNA set: JMJD8
